# resistance to chemicals: decreased (geneticin)

Organism: Candida albicans SC5314
Source: Candida Genome Database phenotype annotations

Genes whose perturbation gives this phenotype (2):
- PMT1 (dolichyl-phosphate-mannose-protein mannosyltransferase): null, homozygous diploid, classical genetics PMID:15659169; null, homozygous diploid, classical genetics PMID:9694829
- PMT4 (dolichyl-phosphate-mannose-protein mannosyltransferase): null, homozygous diploid, classical genetics PMID:15659169

Parent terms: is a resistance to chemicals: decreased
